ZNF214 (zinc finger protein 214)
Homo sapiens, ChEA3 tissue library, skin

Content: genes co-expressed with the factor in samples of this tissue

Co-expressed genes (300):
RP11-700P18.1, RP11-86K22.1, AC007041.2, ANKRD33, AXDND1, KRTAP15-1, RP11-431K24.2, ETF1P3, IL6STP1, CYP2A13, VDAC1P11, XXBAC-BPG32J3.22, EIF4A2P4, H2BP1, RP11-441G8.1, RP11-552J9.13, RP11-432M8.4, CD27, PXT1, RP1-298M8.1, AC006335.6, RP11-432M8.21, MRPS31P1, RP11-812E19.12, MUC5AC,
ABHD17AP8, IGKV2D-14, PRAMEF35P, LL22NC03-23C6.15, RP1-300I2.3, RP11-438O11.1, CTB-60E11.11, ABHD17AP7, OR3B1P, IFNWP9, RP11-499P1.1, PTBP1P, CDY2B, OR7E93P, AC008746.9, SIGLEC28P, USP17L10, RP11-97I14.1, RP1-202I21.3, RP11-146P2.1, OR5T2, RPS29P26, RP11-1315F8.2, RP11-670N15.2, IGHV3-76,
NPAP1P7, LL22NC03-84E4.13, AURKAP1, CDY7P, RP11-321E2.6, RP11-73B2.3, DUX4L52, VN1R32P, CH17-118O6.4, IGKV2-23, OR6Y1, SLC29A4P2, TSPY11P, OR52Y1P, MTCO2P32, KRT125P, RP11-960H2.1, RP11-393N21.1, OR1P1, CTC-260E6.7, CD177P1, ATP5F1AP4, OR5AN2P, RP11-632K21.6, OR5G1P,
RP11-399L7.3, FKBP4P8, RP11-8L8.1, RP11-775E10.1, OR2T7, MTCO1P52, RP5-1025A1.2, GP9, ARAFP1, OR10D5P, PGBD4P1, OR4A13P, RP11-504E21.1, RP11-192B18.1, RP11-598O8.1, RP11-131M6.3, VENTXP7, IGHVIV-44-1, RP11-627K11.5, RP11-747H12.1, RPL6P5, CTC-369M3.1, MTCO1P30, RBMY2XP, MARK2P14,
CICP24, CEACAMP5, HBBP1, RP5-1014O16.1, RP5-1014O16.9, CLUHP1, AF146191.8, SLC25A20P1, PRSS3P3, AC016696.1, RP11-88L20.1, GPR139, RP11-386M24.5, OR2M5, CICP17, SBK3, KLF2P3, TSPY1, RPS12P10, RP11-1379J22.7, RP11-688D15.2, CTC-422A18.1, RP11-81A1.8, OR10G6, MEP1AP4,
CH507-9B2.2, RP4-630C24.1, CTA-369K23.1, WFDC9, REG3A, OR8I1P, COX6B1P2, UBQLN1P1, REG1A, CTD-2358C21.2, TSPY13P, AC005626.3, IGHD3-16, OR2A12, RP11-597A11.3, IL31, ENPP7P9, RP11-529A4.12, AP005242.1, FGF21, FEM1AP4, CELA1, ASB10, SPAG11A, RP11-294C11.7,
TRPC6P1, PROP1, GRPEL2P3, RP11-232A1.2, RP1-13D10.2, IGHV1OR16-1, FAM27E4, CDC14C, CAPNS1P1, TNP2, CLUHP5, IMMP1LP3, RTP1, TUBA5P, C7orf33, CTD-2267D19.7, OPN1LW, OR5J1P, CACNG3, NXPE2P1, NBPF21P, AC079325.6, SAGE4P, NANOS2, OR13Z1P,
RP11-548K12.5, FOXI2, PPP1R10P1, RP11-478C6.1, YBX1P5, CUL4AP1, SIGLECL1, NDUFA3P6, CH507-254M2.6, IRF5P1, CTRB1, TTTY25P, AC136616.3, CICP8, RP11-203M5.6, OR5B2, ZNF847P, CEACAM20, OR5AP2, KRT18P16, RP11-12A20.8, RP11-147B8.4, OR10C1, PABPC1P8, NEURL2,
MRPS16P2, WASF1P1, CCDC87, RP11-472G23.3, TBATA, MOXD2P, AC017028.1, ATP6V1G1P2, MTND4P2, RBMY1A1, RP3-406A7.1, PRR23D2, AC026369.1, LCNL1, RP11-1236K1.8, RP11-432M8.5, SRMP1, CRIPTOP5, AC114755.3, AP000889.1, C20orf173, OR8D4, PRR23D1, MMP26, CDK2AP2P2,
CTD-2285G11.1, TRPC7, TSPY8, USP17L11, RP11-14I2.2, BECN1P2, OR13A1, TKTL2, OR2L9P, DUX4L16, PRSS29P, OR56A4, NBEAP1, AC018865.5, RP11-429O2.1, TSPY12P, Z95704.3, MC3R, ANHX, ITIH1, RP3-369A17.2, AC117947.1, ANKRD60, RP11-419N10.5, SALL1P1,
RP11-361M10.3, PHB1P20, OR8K2P, RP11-567B20.2, GPR152, REG3G, SIX6, CACNG2, HTR3C, CIB3, TLR9, AC004004.2, FAM90A14, SPANXN1, RP11-310K10.1, AC026150.6, RP11-40B20.1, IGKV1D-37, GLDCP1, USP9YP19, RNASEH1P1, AC007274.5, FAM90A24, GABRB2, RP11-432M8.3,
BPIFA4P, TRBV15, RP11-665E10.1, AC243790.1, CA5AP1, TUBB7P, KRT16P1, OR2AE1, RP11-404G16.2, CTD-2557P19.4, HNRNPDP2, ECM1P2, RP11-420K14.2, ARF1P1, MESP1, GOLGA8Q, ZSWIM5P2, RP11-368J21.4, AC018712.2, HTR6, RP11-92C4.4, CKS1BP5, RP11-293F5.8, RP11-91K8.4, CYP4A26P
